# migraine

Organism: Homo sapiens
Source: Harmonizome dataset DISEASES Experimental Gene-Disease Association Evidence Scores
Set type: disease
Association: gene-disease associations by integrating evidence from experimental studies
Measurement: genetic association by data aggregation from genome-wide association and other genetic association studies

A brain disease that is characterized by moderate to severe headaches, nausea, extreme sensitivity to light and sound and intense unilaterial throbbing or pulsing. (Human Disease Ontology, DOID_6364)

Genes (12):
TRPM8, CPQ, MEF2D, TGFBR2, PRDM16, PHACTR1, ASTN2, UFL1, MMP17, MARCHF4, IGLL1, INA
